# positive regulation of nuclear-transcribed mRNA catabolic process, deadenylation-dependent decay (GO:1900153)

Organism: Mus musculus
Source: miEAA, GO Annotations indirect mature

microRNAs (64):
- mmu-miR-34b-5p
- mmu-miR-466o-3p
- mmu-miR-7b-5p
- mmu-miR-467g
- mmu-miR-448-3p
- mmu-miR-466b-3p
- mmu-miR-338-3p
- mmu-miR-425-5p
- mmu-miR-150-5p
- mmu-miR-466n-3p
- mmu-miR-1964-5p
- mmu-miR-1b-5p
- mmu-miR-190a-5p
- mmu-miR-30a-5p
- mmu-miR-466m-3p
- mmu-miR-5101
- mmu-miR-190b-5p
- mmu-miR-15a-5p
- mmu-miR-362-3p
- mmu-miR-26a-5p
- mmu-miR-758-3p
- mmu-miR-5114
- mmu-miR-466p-3p
- mmu-miR-136-5p
- mmu-miR-1192
- mmu-miR-3473a
- mmu-miR-297b-3p
- mmu-miR-17-5p
- mmu-miR-669h-3p
- mmu-miR-669i
- mmu-miR-694
- mmu-miR-3572-3p
- mmu-miR-692
- mmu-miR-223-3p
- mmu-miR-466d-3p
- mmu-miR-669k-3p
- mmu-miR-30e-5p
- mmu-miR-5107-5p
- mmu-miR-329-3p
- mmu-miR-30b-5p
- mmu-miR-5116
- mmu-miR-129-5p
- mmu-miR-495-3p
- mmu-miR-149-5p
- mmu-miR-466f-3p
- mmu-miR-466a-3p
- mmu-miR-30c-5p
- mmu-miR-29a-3p
- mmu-miR-467f
- mmu-miR-133b-3p
- mmu-miR-34c-5p
- mmu-miR-448-5p
- mmu-miR-669j
- mmu-miR-466c-3p
- mmu-miR-654-3p
- mmu-miR-30d-5p
- mmu-miR-9-5p
- mmu-miR-133a-3p
- mmu-miR-882
- mmu-miR-19b-3p
- mmu-miR-185-5p
- mmu-miR-384-5p
- mmu-miR-466e-3p
- mmu-miR-291b-3p
